Organism: Rattus norvegicus
Source: Rat Genome Database disease ontology annotations
Evidence codes: IEP expression pattern; IMP mutant phenotype; ISO sequence orthology

Genes annotated directly (16):
- Aldob (aldolase, fructose-bisphosphate B): IEP PMID:8264573
- Apobec1 (apolipoprotein B mRNA editing enzyme catalytic subunit 1): IMP PMID:9633945
- Cbx7 (chromobox 7): ISO PMID:22214847
- Cdkn1a (cyclin-dependent kinase inhibitor 1A): IEP PMID:23890812
- Col1a1 (collagen type I alpha 1 chain): onset, IEP PMID:21295105
- Eif4g2 (eukaryotic translation initiation factor 4, gamma 2): ISO PMID:9633945
- H2ax (H2A.X variant histone): treatment, IEP PMID:23474136
- Hspa4 (heat shock protein family A (Hsp70) member 4): IEP PMID:22213170
- Il10 (interleukin 10): treatment, IEP PMID:25168696
- Kmt5c (lysine methyltransferase 5C): disease progression, IEP PMID:16497704
- Map2k3 (mitogen activated protein kinase kinase 3): ISO PMID:24233520
- Met (MET proto-oncogene, receptor tyrosine kinase): onset, IEP PMID:11956651
- Mthfr (methylenetetrahydrofolate reductase): onset, IEP PMID:22213190
- Nqo1 (NAD(P)H quinone dehydrogenase 1): IEP PMID:24418717
- Ttpa (alpha tocopherol transfer protein): IEP PMID:9178827
- Tut4 (terminal uridylyl transferase 4): ISO PMID:24056962

Further genes annotated to more specific terms (21):
A2m Carm1 Cdkn1b Ctnnb1 Cyp2e1 Cyp3a23-3a1 Hnf1a Hp Hras Kras Map3k8 Mki67 Nf1 Nr1h4 Nr1i3 Pten Ptpn11 Tmem70 Tsc2 Ube2e2 Unc45a

Disease: liver benign neoplasm
Tumors or cancer of the LIVER.
Identifier: DOID:916
Synonyms: epithelial hepatic and intrahepatic bile duct neoplasm
Parent terms: is a endocrine organ benign neoplasm; is a hepatobiliary benign neoplasm; is a Liver Neoplasms
Child terms with annotated genes: hepatocellular adenoma (19); hemangioma of liver (1); hepatic angiomyolipoma (1)
